Organism: Homo sapiens
Source: miEAA, miRTarBase mature

microRNAs (4):
hsa-miR-15b-5p, hsa-miR-26b-5p, hsa-miR-29b-3p, hsa-miR-424-5p

microRNA set: IFIH1
